# Optic atrophy and cataract autosomal dominant

Organism: Homo sapiens
Source: Enrichr library Rare Diseases AutoRIF ARCHS4 Predictions
Set type: genes associated with a disease
Resource: https://amp.pharm.mssm.edu/geneshot/

Genes (200):
ACVR2B, ADAMTS12, ADAMTS2, ADAMTS7, ADCY6, ADGRL2, ADGRL3, AFDN, AFF4, ALPK2, ANKRD17, AP000769.1, ARHGAP35, ARHGAP5, ARHGEF12, ARHGEF17, ARID4B, ASAP1, ASAP3, BIRC6, BLTP1, BMPR1A, BOC, BOD1L1, BRWD1,
C1orf198, CALD1, CDC42BPB, CDH11, CDH2, CDKL5, CDON, CEP350, CHD4, CHD7, CNOT12, COL14A1, COL16A1, COL18A1, COL1A1, COL1A2, COL3A1, COL4A2, COL4A5, COL4A6, COL5A1, COL5A2, CTNNB1, CTNND1, CTPS2,
DAG1, DCHS1, DENND2B, DICER1, DLG1, DLG5, DNAJC10, DOCK1, DPY19L3, DST, DYNC1H1, DYNC2H1, EAF1, EFNB2, EXOC6B, EXTL3, FAT3, FAT4, FBN1, FBN2, FBN3, FERMT2, FGFR1, FKBP10, FLRT2,
FRK, FSTL1, GAS1, GLI3, GOLGB1, GPC6, GTF2I, HEPH, HERC1, HERC2, HMGA2, HS6ST3, HUWE1, HYCC2, IGFBP2, IGSF3, IL17RD, INTU, IQCK, IRS1, KIAA1217, KIAA1549L, KIF13A, KIRREL1, LAMA2,
LAMB1, LAMB2, LAMC1, LGR4, LPP, LRIG3, LRP1, LRP2, LRP6, LRRC17, MACF1, MDFI, MEGF8, MEIS2, MEX3D, MIB1, MPDZ, MRC2, MTCL2, MXRA5, MYH10, MYOCD, NAV2, NCKAP1, NDST1,
NEO1, NF1, NFATC4, NID1, NID2, NOTCH2, NSD1, NYNRIN, OBSL1, PALLD, PALM2AKAP2, PANK3, PARVA, PCDH7, PCM1, PDGFRB, PHLDB1, PIK3C2A, PLEKHA8, PRRC2B, PRTG, PTGFRN, PTK2, PTK7, PTPN13,
PTPN14, PTPN21, PTPRG, PTPRS, PXDN, RABGAP1, RANBP2, RCOR2, REV3L, ROBO1, RPAP2, SACS, SAMD4A, SBF2, SDK1, SDK2, SEMA5A, SERPINH1, SH3PXD2B, SHROOM3, SMAD2, SMO, SNX25, SPARC, SPTBN1,
SYNE2, TAOK1, TEAD1, TEAD2, TEAD3, TENM3, TJP1, TKTL1, TNPO1, TOMM70, TPM1, TRIO, TRRAP, UBN2, UGGT1, UTRN, VANGL2, VCL, WDFY3, YAP1, ZNF445, ZNF462, ZNF532, ZNF621, ZNF704
